Organism: Rattus norvegicus
Source: Rat Genome Database disease ontology annotations
Further genes annotated only to more specific terms: 1841
Evidence codes: ISO sequence orthology

Genes annotated directly (45):
- Acrbp (acrosin binding protein): ISO from ClinVar
- Alk (ALK receptor tyrosine kinase): ISO from CTD PMID:22986231
- Amot (angiomotin): ISO from CTD PMID:27935819
- Ccnd1 (cyclin D1): ISO from CTD PMID:20932960
- Cdk4 (cyclin-dependent kinase 4): ISO from CTD PMID:20932960
- Cdkn2a (cyclin-dependent kinase inhibitor 2A): ISO from CTD PMID:15144691
- Dapk1 (death associated protein kinase 1): ISO from CTD PMID:17319784
- Dll1 (delta like canonical Notch ligand 1): ISO from CTD PMID:21127729
- Dtx2 (deltex E3 ubiquitin ligase 2): ISO from CTD PMID:21127729
- Dut (deoxyuridine triphosphatase): severity, ISO PMID:16325515
- Eml4 (EMAP like 4): ISO from CTD PMID:22986231
- Fbxo28 (F-box protein 28): ISO from ClinVar
- Fgfr4 (fibroblast growth factor receptor 4): ISO from ClinVar PMID:25741868
- Fjx1 (four-jointed box kinase 1): ISO from CTD PMID:27935819
- Hes5 (hes family bHLH transcription factor 5): ISO from CTD PMID:21127729
- Hras (HRas proto-oncogene, GTPase): ISO from CTD PMID:27935819
- Idh1 (isocitrate dehydrogenase (NADP(+)) 1): ISO from ClinVar PMID:18772396
- Il2 (interleukin 2): ISO from CTD PMID:6319491
- Iqgap1 (IQ motif containing GTPase activating protein 1): ISO from CTD PMID:27935819
- Iqgap2 (IQ motif containing GTPase activating protein 2): ISO from CTD PMID:27935819
- Itgb2 (integrin subunit beta 2): ISO from CTD PMID:27935819
- Mapk8ip3 (mitogen-activated protein kinase 8 interacting protein 3): ISO from ClinVar
- Mgmt (O-6-methylguanine-DNA methyltransferase): ISO PMID:19274096; ISO from CTD PMID:20131314
- Nf1 (neurofibromin 1): ISO from ClinVar PMID:12058604
- Nrarp (Notch-regulated ankyrin repeat protein): ISO from CTD PMID:21127729
- Nras (NRAS proto-oncogene, GTPase): ISO from ClinVar PMID:10821536
- Pcna (proliferating cell nuclear antigen): ISO from CTD PMID:20932960
- Pik3ca (phosphatidylinositol-4,5-bisphosphate 3-kinase, catalytic subunit alpha): ISO from ClinVar PMID:15016963; ISO from ClinVar PMID:22209294
- Pms2 (PMS1 homolog 2, mismatch repair system component): ISO PMID:10763829
- Pon1 (paraoxonase 1): ISO from CTD PMID:16002382
- Ptch1 (patched 1): ISO from CTD PMID:9581815
- Ptpn11 (protein tyrosine phosphatase, non-receptor type 11): ISO from ClinVar PMID:11992261
- Rela (RELA proto-oncogene, NF-kB subunit): ISO from CTD PMID:20932960
- S100b (S100 calcium binding protein B): ISO from CTD PMID:27935819
- Sirt1 (sirtuin 1): ISO from CTD PMID:22523472
- Smo (smoothened, frizzled class receptor): ISO from CTD PMID:9581815
- Sod2 (superoxide dismutase 2): ISO from CTD PMID:21749277
- Sox2 (SRY-box transcription factor 2): ISO from CTD PMID:27935819
- Spp1 (secreted phosphoprotein 1): ISO from CTD PMID:16651633
- Tgfbr2 (transforming growth factor, beta receptor 2): ISO from CTD PMID:27935819
- Tgm2 (transglutaminase 2): ISO from CTD PMID:16170020
- Tp53 (tumor protein p53): ISO from CTD PMID:16860786
- Tsc2 (TSC complex subunit 2): ISO from ClinVar PMID:24033266
- Vegfa (vascular endothelial growth factor A): ISO from CTD PMID:20932960
- Yap1 (Yes1 associated transcriptional regulator): ISO from CTD PMID:27935819

Disease: Brain Neoplasms
Neoplasms of the intracranial components of the central nervous system, including the cerebral hemispheres, basal ganglia, hypothalamus, thalamus, brain stem, and cerebellum. Brain neoplasms are subdivided into primary (originating from brain tissue) and secondary (i.e., metastatic) forms. Primary neoplasms are subdivided into benign and malignant forms. In general, brain tumors may also be classified by age of onset, histologic type, or presenting location in the brain.
Identifier: DOID:9007502
Synonyms: brain neoplasm; Brain Tumor; Brain Tumors; BT - brain tumour; intracranial neoplasm; intracranial neoplasms
Parent terms: is a Central Nervous System Neoplasms; is a brain disease
Child terms with annotated genes: low grade glioma (28); mismatch repair cancer syndrome (13); brain cancer (1855); Infratentorial Neoplasms (108); Cerebral Ventricle Neoplasms (5); Cerebroretinal Microangiopathy with Calcifications and Cysts (3); Pinealoma (8); Supratentorial Neoplasms (405)
